establishment of competence for transformation
Pseudomonas aeruginosa PAO1, Gene Ontology annotations

The process in which a naturally transformable bacterium acquires the ability to take up exogenous DNA. This term should be applied only to naturally transformable bacteria, and should not be used in the context of artificially induced bacterial transformation.

Identifier: GO:0030420
Parent terms: is a cellular response to stimulus; part of DNA-mediated transformation
Aspect: biological process
Evidence codes: IEA electronic annotation

Genes annotated directly (1):
- PA2984 (hypothetical protein): involved in, IEA
